Set: npas3
Species: Homo sapiens
Database: Harmonizome dataset GeneRIF Biological Term Annotations
Description: neuronal PAS domain protein 3. This gene encodes a member of the basic helix-loop-helix and PAS domain-containing family of transcription factors. The encoded protein is localized to the nucleus and may regulate genes involved in neurogenesis. Chromosomal abnormalities that affect the coding potential of this gene are associated with schizophrenia and mental retardation. Alternate splicing results in multiple transcript variants. [provided by RefSeq, Sep 2009] (NCBI Entrez Gene Database, 64067)
Set type: biological term
Association: gene-biological term associations from literature-supported statements describing functions of genes
Measurement: association by literature curation

Genes (2):
- NPAS3 (neuronal PAS domain protein 3)
- MIR17 (microRNA 17)
